SPARC/Testican, calcium-binding domain
Homo sapiens, Harmonizome dataset InterPro Predicted Protein Domain Annotations

Link: https://www.ebi.ac.uk/interpro/entry/IPR019577
Set type: protein domain
Association: protein-protein domain associations by sequence similarity to domain signatures
Measurement: association by computational motif search

Genes (7):
SPOCK3 SPARCL1 SMOC1 SPARC SPOCK2 SMOC2 SPOCK1
